Organism: Bos taurus
Source: Gene Ontology annotations
Aspect: molecular function
Evidence codes: IBA biological aspect of ancestor; ISS sequence or structural similarity

Genes annotated directly (2):
- GGCX (gamma-glutamyl carboxylase): enables, IBA
- PANK3 (pantothenate kinase 3): enables, ISS

Further genes annotated to more specific terms (107):
A0A3Q1M2L1, A0AAA9S9L4, A0AAF6YGX9, AADAT, ABAT, ABCA4, ACCS, ACCSL, AFM, AGXT2, ALAS1, ALAS2, ALB, CBLIF, CBS, CISD1, CSAD, CTH, CYP27C1, CYP2W1, DDC, DHTKD1, EGLN1, EGLN2, EGLN3,
ETNPPL, FASN, FOLR1, FTCD, FTCDNL1, GAD1, GAD2, GADL1, GC, GCAT, GOT1, GOT1L1, GOT2, GPT, GPT2, HACL1, HACL2, HDC, HLCS, KYAT1, KYAT3, KYNU, LOC101906939, LOC104968656, LOC529488,
MMAB, MMUT, MOCOS, MTARC1, MTARC2, MTR, NFS1, OAT, OGDH, OGDHL, OGFOD1, OGFOD2, OGFOD3, OPN5, P3H1, P3H2, P3H3, P4HA1, P4HA2, P4HA3, P4HTM, PC, PDXDC1, PHYKPL, PLOD1,
PLOD2, PLOD3, PLPBP, PNPO, PSAT1, PYGB, PYGL, PYGM, RBP1, RBP3, RBP4, RGR, RHO, RLBP1, SDS, SGPL1, SHMT1, SHMT2, SPTLC1, SPTLC2, SPTLC3, SRR, TAT, TCN1, TCN2,
THNSL2, TKT, TKTL1, TKTL2, TPK1, TTPA, VDR

GO term: vitamin binding
Binding to a vitamin, one of a number of unrelated organic substances that occur in many foods in small amounts and that are necessary in trace amounts for the normal metabolic functioning of the body.
Identifier: GO:0019842
Parent terms: is a small molecule binding
Child terms with annotated genes: vitamin D binding (2); folic acid binding (3); vitamin E binding (2); biotin binding (2); retinal binding (6); retinol binding (6); thiamine binding (1); thiamine pyrophosphate binding (8); phosphopantetheine binding (1); L-ascorbic acid binding (16); cobalamin binding (6); vitamin B6 binding (55)
